Cdca5
Mus musculus, miEAA, NPInter mature

microRNAs (5):
- mmu-miR-149-5p
- mmu-miR-343
- mmu-miR-378a-3p
- mmu-miR-509-3p
- mmu-miR-687
